# heart development

Organism: Drosophila melanogaster
Source: Gene Ontology annotations
Aspect: biological process
Evidence codes: IBA biological aspect of ancestor; IEA electronic annotation; IEP expression pattern; IMP mutant phenotype; TAS traceable author statement

The process whose specific outcome is the progression of the heart over time, from its formation to the mature structure. The heart is a hollow, muscular organ, which, by contracting rhythmically, keeps up the circulation of the blood.

Genes annotated directly (46):
- abd-A (abdominal A): involved in, IMP PMID:12223408
- Acer (Angiotensin-converting enzyme-related): involved in, IMP PMID:12075344
- akirin (akirin): involved in, IMP PMID:32950464
- Antp (Antennapedia): involved in, IEP PMID:12435360
- apt (apontic): involved in, TAS PMID:12027431
- arm (armadillo): involved in, IMP PMID:22398840; IMP PMID:8660881
- Axn (Axin): involved in, IMP PMID:22398840
- CG3226 (uncharacterized protein): involved in, IMP PMID:22398840; IBA
- ci (cubitus interruptus): involved in, IMP PMID:8660881
- Doc1 (Dorsocross1): involved in, TAS PMID:12837580
- dpp (decapentaplegic): involved in, IMP PMID:7700357
- Dpy-30L1 (Dpy-30-like 1): involved in, IMP PMID:39417277
- dsh (dishevelled): involved in, IMP PMID:8660881
- Galphao (G protein alpha subunit o): involved in, TAS PMID:12027431
- H15 (H15): involved in, IMP PMID:15680363; IBA
- hh (hedgehog): involved in, TAS PMID:10973066; IMP PMID:8660881
- htl (heartless): involved in, IEP PMID:8330538; IMP PMID:9187139
- kis (kismet): involved in, IMP PMID:28084990
- LanA (Laminin A): involved in, IMP PMID:10075841; IEA
- LanB1 (LanB1): involved in, IEA
- Mad (Mothers against dpp): involved in, TAS PMID:12027431
- Med (Medea): involved in, TAS PMID:10973066; TAS PMID:12027431
- Mef2 (Myocyte enhancer factor 2): involved in, TAS PMID:12027431
- mid (midline): involved in, IMP PMID:15680363; IBA
- Mnn1 (Menin 1): involved in, IMP PMID:39417277
- pan (pangolin): involved in, TAS PMID:10973066; TAS PMID:12027431; IMP PMID:22398840
- prc (pericardin): involved in, IMP PMID:12070098; TAS PMID:12563275
- Ptip (PAX transcription activation domain interacting protein): involved in, IMP PMID:39417277
- Rbbp5 (Retinoblastoma binding protein 5): involved in, IMP PMID:39417277
- sgg (shaggy): involved in, TAS PMID:10973066
- shg (shotgun): involved in, IMP PMID:10075841
- slp1 (sloppy paired 1): involved in, TAS PMID:12027431; IMP PMID:8660881
- svp (seven up): involved in, TAS PMID:12837580
- tkv (thickveins): involved in, TAS PMID:10973066; TAS PMID:12027431
- Tl (Toll): involved in, IMP PMID:15870289
- Tm2 (Tropomyosin 2): involved in, IMP PMID:16432241
- trx (trithorax): involved in, IMP PMID:28084990
- tup (tailup): involved in, IMP PMID:17371844
- twi (twist): involved in, TAS PMID:12027431
- Ubc6 (Ubiquitin conjugating enzyme 6): involved in, IMP PMID:28084990
- Ubx (Ultrabithorax): involved in, IMP PMID:12223408; IMP PMID:12397110; IEP PMID:12435360
- ush (u-shaped): involved in, IMP PMID:11404479; IBA
- Wdr82 (WD repeat domain 82): involved in, IMP PMID:39417277
- wds (will die slowly): involved in, IMP PMID:28084990; IMP PMID:39417277
- wg (wingless): involved in, IMP PMID:11076769; IMP PMID:8660881
- wupA (wings up A): involved in, IMP PMID:16432241

Further genes annotated to more specific terms (55):
byn eve cora fand qm pnr p38a robo2 loh CHES-1-like numb Sod2 betaggt-I Col4a1 Hmgcr jumu yki mam sinu mys pon Gbeta13F Cont Doc2 Fit2
Cat Nrg Ggamma1 simj srp tin EcR Gli Fit1 sli Nrx-IV Lac kuz fz sd p38b spdo polo fz2 robo1 Sar1 Chi nrv2 Doc3 Hand
scb mthl5 pyr Mmp2 Mmp1

Identifier: GO:0007507
Parent terms: is a animal organ development; part of circulatory system development
Child terms with annotated genes: heart morphogenesis (33); larval heart development (5); adult heart development (1); embryonic heart tube development (24); cardiocyte differentiation (24); embryonic heart tube anterior/posterior pattern specification (3); cardiac muscle tissue development (9); cell migration involved in heart development (1)
